GO term: iron ion export across plasma membrane
Species: Canis lupus familiaris
Database: Gene Ontology annotations
Description: The directed movement of iron ions from inside of a cell, across the plasma membrane and into the extracellular region.
Identifier: GO:1903988
Parent terms: is a iron ion transmembrane transport; is a export across plasma membrane
Aspect: biological process
Evidence codes: ISS sequence or structural similarity

Genes annotated directly (1):
- SLC40A1 (solute carrier family 40 member 1): involved in, ISS
